Organism: Drosophila melanogaster
Source: FlyBase gene groups

Members (10):
- Dis3 (Dis3)
- Mtr3 (Mtr3)
- Rrp45 (Rrp45)
- Rrp4 (Rrp4)
- Csl4 (Csl4)
- Ski6 (Ski6)
- Rrp6 (Rrp6)
- Rrp40 (Ribosomal RNA processing 40)
- Rrp46 (Rrp46)
- Rrp42 (Rrp42)

Gene group: Nuclear exosome complex (RNA-EXO)
Identifier: FBgg0000597
Parent terms: subgroup of Rna exosome complexes (RNAEXO)
